# positive regulation of autophagosome assembly

Organism: Sus scrofa
Source: Gene Ontology annotations
Aspect: biological process
Evidence codes: IBA biological aspect of ancestor; IEA electronic annotation

Any process that activates or increases the frequency, rate or extent of autophagic vacuole assembly.

Genes annotated directly (1):
- RAB3GAP1 (RAB3 GTPase activating protein catalytic subunit 1): involved in, IBA; IEA

Genes annotated directly: involved in, IEA (19):
SNX4, PIP4K2C, WIPI1, RAB3GAP2, USP33, SH3GLB1, PIP4K2B, ELAPOR1, CHEK2, SNX18, WDR45, RALB, PIP4K2A, LRSAM1, SNX7, ATG2A, SNX30, ATM, TRIM32

Identifier: GO:2000786
Synonyms: positive regulation of autophagic vacuole assembly; positive regulation of autophagosome biosynthesis; positive regulation of autophagosome formation
Parent terms: is a positive regulation of macroautophagy; is a positive regulation of vacuole organization; is a positive regulation of organelle assembly; is a regulation of autophagosome assembly
Regulates: positively regulates autophagosome assembly
